microRNA set: Ddhd1
Species: Mus musculus
Database: miEAA, miRTarBase mature

microRNAs (1):
mmu-miR-140-5p
